Pathway: Osteopontin-mediated events
Species: Mus musculus
Database: NCI-Nature Pathway Interaction Database, Enrichment Map gene sets
Note: members projected from human orthologs

Genes (30):
Rhoa, Syk, Vav3, Rock2, Mapk8, Jun, Bcar1, Pik3ca, Plau, Mapk1, Mmp2, Gsn, Pip5k1a, Cd44, Ilk, Ptk2b, Mapk3, Chuk, Fos, Nfkb1, Mmp9, Itgb3, Map3k1, Rac1, Nfkbia,
Spp1, Itgav, Rela, Pik3r1, Map3k14
